# adult olfactory receptor neuron Or13a

Organism: Drosophila melanogaster
Source: Alliance of Genome Resources curated wild-type expression

Adult olfactory receptor neuron (ORN) that expresses Or13a (Benton et al., 2025). Its dendrite transduces signals from antennal basiconic sensillum ab6 and it responds to alcohols (Benton et al., 2025). Its axon innervates antennal lobe glomerulus DC2, bilaterally (Benton et al., 2025). It develops from an Nba precursor (Benton et al., 2025). There are approximately 10 of these cells on each side (Benton et al., 2025).

Genes expressed here (2):
- Or13a (Odorant receptor 13a): (adult stage, RNA in situ) PMID:16139208; (adult stage, in situ reporter) PMID:16139209; 2 more
- rn (rotund): (adult stage, in situ reporter) PMID:24268416

Identifier: FBbt:00067016
Synonyms: adult odorant receptor neuron Or13a; adult ORN (Or13a); adult ORN ab6A; adult ORN ai1B; adult ORN Or13a; ORN_DC2
Parent terms: is a antennal olfactory receptor neuron of basiconic sensillum; is a bilateral antennal lobe receptor neuron
